Organism: Homo sapiens
Source: Enrichr library ARCHS4 Cell-lines
Set type: genes most highly and specifically expressed in a cell line or tissue across uniformly processed public RNA-seq samples
Resource: http://amp.pharm.mssm.edu/archs4

Genes (2393):
VGLL2, MOK, POGLUT1, GTF2H2B, ATP13A3, TRPV2, TNC, MED19, HSD11B1L, EIF4A1P10, IL1A, RO60, SSR3, CKAP2L, KLHL11, MSANTD3-TMEFF1, SERPINA5, BNIP3P16, TUNAR, KLF2, FJX1, HIGD1AP14, BNIP3P8, CTBP2P8, ARSL,
ZNF132, CYP2C19, CHST2, RSL24D1P8, RPL23AP32, CDKN1A, EBNA1BP2, PFN1P6, H4C11, RPL13P6, ALDH8A1, METTL15P1, GBP3, TAF9, BSNDP3, RELL1, H2AC16, CYP2U1, ANKRD26P4, ZNF148, PRTFDC1, TMEM171, HMGB1P21, MTRNR2L10, CTAGE14P,
TSHZ3, RPL7AP65, ERC2, DRGX, AOX1, ZNF426, DZIP1L, DNER, OR10J6P, EBF3, EIF3F, HMGA1P1, DPRXP1, OPRD1, ZNF671, FABP7P1, RPSAP41, RPL23AP81, IFI44, ZNF222, PCDHGC4, SACS, PRELID1P1, XBP1P1, LHX8,
ATRNL1, IQCJ, H4C3, POU4F1, RPL35P6, ATP6V1D, SLFN5, HLA-Z, CNTN2, FOXF2, ULBP2, MCTP1, DDX11L10, TUBB4BP2, GADD45A, GABRA6, FRG1DP, H2BC17, GTF3AP2, MTRNR2L8, GAS2L3, H2BC6, ZNF962P, TMEM71, SP4,
EHD3, SMCO3, NRP1, SMCO2, HLA-DRB3, CIMIP2A, VEPH1, EIF3FP3, H2AC21, HIGD1B, TATDN1P1, KBTBD8, HMGN1P12, HMGB1P19, RAG2, LRRIQ1, LRRC8A, RPL35AP32, UCP3, CAMK4, SLC25A52, PTPRR, SDC1, TMEM81, CNN2P1,
RSU1P3, MRPL50P2, PREX1, EMP1, PNKDP1, GPR156, CYP26C1, CBX5P1, TAS2R64P, ZNF221, EIF6, TIMM9P1, CDCA4, VENTXP5, UGCG, MGAM2, NELL2, H2BC26, IGLV5-52, PRH2, ARPC4, FDPSP4, H2AC18, IGLV1-50, ZNF658B,
SLC2A3P1, KCNAB1, ZNF726, PCNX4, ATP6V0E1P1, SCG5, NRBF2P5, RAC1P7, ANTXR2, NETO2, CDC42EP3P1, H1-3, IL1B, CTBP2P2, TCF24, HDX, ZNF264, SYDE1, KCTD8, KCNH1, RPL29P14, H3C11, SP140, H4C1, HMGA1P2,
F8A3, CYP3A43, FAT3, POLR1G, RPL15P4, HSD3BP5, RPL34P6, AHNAK2, GABRG3, RPL7P14, SYNJ2, ZMYND19P1, MT1M, EIF1P6, FAM204CP, RAB5CP1, PDE12, GRIN2A, NLRP11, ZNF284, LPIN1, GJA3, MTND3P23, PAX6, COX6CP1,
CEMIP2, BTF3P6, PCDHB14, GRIK2, CBLIF, ABHD17AP3, FBXO45, FANCD2P2, IFNA20P, PPP4R2, H4C2, CST7, CCN2, FBXL7, ATP5MFP6, CD200, MMP16, GPBAR1, LMCD1, ZNF324B, LHB, SUPT4H1P1, RPL31P58, DCBLD2, DPY19L2,
YBX1P7, CMSS1, C9, NEK10, ARHGAP22, BMS1P22, CGB8, PHB1P12, THAP12P8, SALL1, CXCR3, ZNF568, MTRNR2L5, APLN, TRIM58, SLC7A5P2, TENM2, BNIP3P18, PHLDA1, ARHGAP31, IL11, SELPLG, HERC2P10, RPS4XP9, NIPA2P4,
DOK5, SCG2, SCT, GNG5P3, NUDT21, RGS7, BCAR3, SPOCD1, MYL6BP1, MMP14, CT45A11P, TAS2R63P, ZNF549, MEX3B, STX8P1, ZNF415, HS6ST1P1, CD33, MEX3D, SLC16A2, CRELD2, OLIG2, HNRNPRP1, ADAM5, TMPRSS5,
APBA2, FZD2, ITIH4, ELOCP19, NOL6, TRAM1L1, OR4G2P, RPL12P29, SPATA12, USP33, ZIC4, ACP5, SYT11, SLC9A2, ZNF543, RBM14, GUSBP4, CYB5R2, ZP3RP, ANAPC1P1, BLZF2P, NPM1P19, RPEP1, DRP2, GPX1P1,
TRBV7-3, PIWIL1, NPM1P26, RPL23AP92, RPL29P24, NBPF9, MAGEA3, RGS9, POLR1B, SUMO2P16, CDH13, ADAMTS9, RPL5P13, NEK7, PCYT1B, PKD1L3, RAB39A, RND3, ZNF587P1, HMGN1P10, RPL23AP23, SGCZ, LSM3P2, PTGFR, SNX18P4,
NUTM1, SLC22A15, TPM2, FAM204BP, SLC10A1, MEMO1P4, ITGB3, MRGPRX4, SNAI2, TMEM14EP, LSM3P4, H2BP2, PATE1, DRD2, FGD5P1, CACNA2D1, PLPPR4, DUXAP8, CEP164P1, PKMP3, DCAF12L2, NCS1, RPS14P4, GLIPR1, SLC25A39P1,
CDRT15, CDK2AP2P2, PDP1, HOXD10, TRPC7, OR5K2, HBEGF, CORO2B, HIGD1AP16, KIAA1755, QRFP, E2F4, ZCCHC18, C1GALT1P1, DYRK2, ADGRL4, ARHGEF28, ARMCX4, WNT5B, TSPAN5, ODAD2, ST6GALNAC5, ENO1P3, WDR49, KIF26B,
GAP43, ADRB2, TIE1, H3C15, ZNF98, OR4F13P, CHCHD4P5, NGFR, SLC44A1, MTATP6P16, MTRNR2L6, MAGEA2B, KCNS1, S100A16, TMCO2, HYI, IMPG2, EEF1A1P32, HDAC1P1, RARS1P1, OTUB2, FAM86DP, TUBB3, RPL23AP30, ALMS1P1,
ATF7IP, NUP210L, ARMCX1, TP53TG3D, OR56B4, RNF128, LARP1P1, SRD5A3P1, RALGAPA1P1, CNKSR2, MAGEA6, H2AC20, POU3F3, FAM171B, ZNF603P, PAPPA2, BUD13P1, ROPN1, STEAP3, MRPL22P1, GAS7, PLEKHG4B, TM4SF1, TFIP11, PTPRG,
POMK, TGFBI, H2BC15, THSD7B, RPL12P44, IMMP1LP1, ZNF443, HSPA1B, TRIM32, ZNF844, ZKSCAN7, PARP4P1, ADIG, HJURP, AKR7A2P1, MICA, IGBP1P1, CEP295NL, H2BC12, UBAP1L, LY6K, DDX39BP2, SRP9P1, GLRA1, ZNF79,
HOXD4, NXPE1, MTRNR2L4, FANCD2OS, PMEPA1, ZNF285BP, TPTE2P1, CYP2C9, GPR176, MT1X, ACTN4, H1-9P, PTPN11, ACOX2, NPAS2, CBX3P7, ZNF878, RRH, GUCY1A2, ZNF790, FAM178B, LRTM3, DKK3, RIMBP3, TAS2R9,
ZNF709, TCP11, MRC1, FAM78B, ABLIM3, ZNF71, SLC35D1, H1-4, RNF180, ZNF283, MYH13, SSXP10, TLR4, LANCL3, GCNA, RYKP1, HLA-DQB1, ZNF658, HMGN1P36, SH3BP4, MUSTN1, CAMSAP2, ABCC9, ERAP2, LOXL2,
ZNF625, SHC3, PLA2G12AP1, TWIST1, DYDC1, CLK3P2, CGB3, RTP3, PANK3, PCNPP1, UBE2SP2, ASPHD2, CHSY3, TMCC3, CXCR6, ST6GALNAC4P1, SGK1, LDHBP1, RIC8A, STARD13, H1-2, RC3H2, MAPKBP1, GXYLT1P4, CREB5,
ZNF155, HS3ST2, IGKV1OR9-2, SCN8A, FCRLB, CYCSP4, DYNC1H1, MAGEA1, ROPN1B, BZW1P2, PCDHB19P, XAGE1A, RPL4P6, DCDC2B, SH2D5, H2AC6, EDNRB, THAP10, MAGEA4, TOR4A, NCEH1, TRHDE, SNAPC1, MSTN, TICAM2,
ZNF804A, ITGA6, NPM1P13, PHEX, ADAMTS6, SLC6A17, ANGPTL3, DUSP5, PDGFA, SLC9C1, SEPTIN14P12, TPRKBP2, ELK3, AGGF1P3, HMGB1P14, PRSS12, GJC1, URM1, PTPRD, VN1R82P, MFSD12, ACTG1P18, RPL32P1, OR7E100P, GALNT16,
AQP7P2, MAGOH3P, RHOQP1, CCNJL, SNRPFP4, FOSL1, CHRNG, H2BC8, SLC22A1, PHB1P9, MYPN, ELOCP21, ZNF287, MTND4P15, LILRB3, BTLA, EHD4, HLA-DRA, NDUFAF4P1, GNAI2, RRP12, PPP1R26P1, ZNF586, OR2L13, ZNF780B,
GSC, ADGRE1, NDUFB1P1, RPS15AP11, COX7BP2, VN2R1P, ZNF727, NR1D2, H2BW2, ECM1, AKT3, MRPL35P1, COX7A2P1, HMGB3P14, TAS2R7, ENPP2, TLN2, MMP21, RPS26P52, RNF144A, KPNA4, RPS4XP10, MT1E, CCNA1, TMEM119,
POU1F1, LFNG, SNRPGP5, FHL2, SPRR2E, BCL10, KRT18P60, CTNNA2, MTRNR2L7, CCL16, ITGA5, MTCL3, GBP1, RPS27L, INPP4B, ZNF510, ARHGAP12, SYF2P2, LOXL3, EIF5A2, PCDHB4, SLC22A14, MYH15, NUTM2G, RPL3P10,
APOL5, H3C12, CDCA2, MAF, SERPINB8, H2BC14, FZD8, M6PR, ANOS1, KCNH5, ZNF521, PLPP7, SAMD4A, TAGLN3, RAB27B, CCDC89, PLLP, ZNF460, MTRNR2L1, CTHRC1, RNF152P1, SLF2, TFPT, PDE1C, NANOGP5,
RIC8B, MDM2, PLCL2, ESM1, ATP5PBP1, OR4F15, COL17A1, OR52W1, HSPE1P28, CCN3, LRCH2, MGAT5B, ARL6, SLC4A7, CCDC85B, HSPE1P25, RIN2, KIF13A, PLGLB2, ZNF45, HLA-DPA1, MSRB3, CSNK1G2P1, MRPS18AP1, CDKN2A,
CSAG1, CGB5, UQCRBP1, IRS1, RPL39P18, SIGLEC22P, SERTM1, ADIPOR1, MCM8, EEF1A1P39, ZNF669, PPP2R3A, ZNF648, FLG2, SHQ1, ILDR2, RPS3P1, RPL39P26, EPHB2, SMPD1, GRIN3A, CPNE8, SAMD11P1, PDLIM1P4, HSD3B2,
ITM2A, ITPRID1, ZBTB18, CD300C, KRT8P29, TOMM22, C11orf16, FAM111B, MAGEA5P, IL36B, HMGN1P8, TWIST2, ZNF547, TCF3P1, SLC22A13, TOMM34, AOX3P, H2AC13, USP53, ZNF540, POM121L14P, MELTF, GLYATL2, SLC10A5P1, MANSC4,
TGIF2P1, MRPL53P1, ELOCP31, RPS4XP17, KCNG1, ZNF35, RPS26P21, LAMTOR3P2, H4C4, CAPN2, OR2D3, ZNF304, IL18R1, PTPRM, KRT18P57, SLC14A1, TUBB6, GOLGA8UP, TG, OGFOD1, DPRXP5, ZNF234, RFKP1, FAM131A, RASSF8,
LLPHP2, B3GALNT2P1, SV2A, TMEM108, EIF4A1P2, HOXA1, ITGA4, DUSP7, SPTBN5, BNIP3P10, EID3, ZNF354C, FAM201B, OXSR1, ZFP28, SEC13P1, EIF4BP7, UBE2FP1, H2AC11, FSD1, SARM1, SCN2A, SLITRK2, ZACN, POU5F1P4,
RGS17, PKIA, DRICH1, PAK3, ABTB3, FPR2, CCR1, UCHL1, PYGO1, CDC42P1, TCF19, CAVIN1, PLEKHM1, PCDHA3, DPYD, DDX43P1, DUX4L50, SLC6A13, CLEC18A, PGM5P2, SCHIP1, CKS2, PPEF2, SACK1C, GLYATL1P2,
TOPORSLP, LGALS1, CACNA2D4, NLGN1, SLC37A2, EPHB1, MKRN6P, PDZD8, HSPA8P3, IFI27L2, NEDD4, FAM81A, CYCSP24, ADGRG1, PCDH18, HERC2P4, OR4F28P, COX7BP1, RSL24D1P3, CDRT15P1, CNRIP1, CORO1C, LPP, CHMP4BP1, H3C3,
CACYBPP1, COL7A1, ASAH2B, GZF1, MARCKSL1P1, BMS1P9, HLA-DRB4, NRIP3, ZNF557, MDGA2, ZNF551, RPSAP33, RPL21P132, RPL30P2, DESI2, COL4A1, PDGFD, MSH4, PBX3, KRT18P4, MTND1P9, BANF1P1, SMS, H2AC19, RHOJ,
HCG9P5, IL1RAP, CFL1, EDAR, NIBAN1, NOP56P3, GDNF, ZNF622, ENC1, KCNA1, TNPO1P1, ZNF670, TPM3, CYCSP11, PCDHA8, SCAND3P1, MYH9, NEGR1, MX2, NKX6-1, KRTAP4-11, MME, LYPD1, HNRNPA1P15, STAC,
UBE2SP1, GLRX2, H2AC7, MAGEA2, RHEBP3, SNRPCP19, RCC2P4, ABHD2, LCTL, NTM, INHBA, RTL3, VPS37B, BRI3P1, ATP5MGL, GNL3LP1, EEF1DP7, H2AB3, H4C8, OR4C6, TSEN15P2, IL12RB2, H2AZP6, SERPINB2, GPR75-ASB3,
ATP13A5, ANLN, MRPL37P1, CIAO2AP2, OR14K1, MOG, PYY2, COL27A1, COX6CP14, PIGY, COX6B1P5, GXYLT1P3, PDCD6IPP1, TMSB15B, ALDH1A3, RPL36AP41, PSMD2, SHMT1P1, GZMH, HMOX1, CALM2, BIN1, SUGT1P2, PPP1R14B, ZNF112,
RIMBP3C, TRPM1, OR2L1P, DHX8, POLR2C, ABHD5, NES, LAT, ZNF805, EBLN2, FLI1, MARK2P8, NOX4, SMG1P6, SAP18P3, CXCL8, FAM25EP, PHLDA3, IDI2, RPL23AP52, JPT1, ROBO4, NPY1R, H2BC12L, CDK17,
KIRREL3, SPMIP10, GLIS1, IRGQ, CCDC150P1, ZNFX1, ZNF462, RABGGTB, ZNF695, SYT1, CXCL5, ARL14, ATP1B1P1, NFASC, SOX11, SKA3, GADD45B, THAP12, AGRP, SPP1, GFOD2, AKAP12, RPL35, MARK2P17, ABT1P1,
PTX3, MAPRE1P1, S100A2, H3C2, DDX11L5, KLHL21, GFRA1, SERPINI2, BNIP3P24, ZNF214, H2BC4, CCT5P1, MAP9, PAX3, SNPH, GABRA1, CNTN3, PRNP, RPS18P1, PABPC1P1, CAV3, ZNF492, CDC42SE1, PAPPA, RPL7L1P12,
HAUS6P2, RPS15AP36, FGF5, RUNX1, OR10V3P, NECTIN3, CCDC181, GLYATL1, MFSD2A, NRSN1, ELAVL2, TUBA1C, RNGTT, P2RY1, UBE2Q2P12, CNST, PCDH11X, EPHA3, FCF1P1, SUGT1P1, AARD, AP1S2, KCNS3, KLHL25, IGKV1OR-3,
RARB, SH3TC2, HYAL2, BNIP3P25, THOC5, IMMP1LP3, SPANXC, ULBP3, ZNF404, BTBD10, TSGA10IP, LAYN, KNSTRN, FRMD6, KHDRBS2, MCOLN2, RYK, KCNIP3, GNG2, VN1R107P, STIMATE, PRR16, SLC66A1LP, PHACTR2P1, CFAP45,
DDX11L8, PALM2AKAP2, H3C13, SIGLEC18P, GHR, H2AZP3, SFXN3, TP53TG3E, RPS27P22, PNLIPP1, OR2B11, DCT, NBPF21P, SPINK1, ADORA1, FOLH1, PDHA1P1, ZNF420, MAPK8, HMGN1P7, ZNF354B, MGAM, PLD5, RPL23AP33, FLNA,
KCTD10P1, MYH1, KRT80, SYT14, PLK3, FAM222A, RARRES2P1, HLA-DRB8, ZNF491, ADAMTS5, SHOX2, TOR1B, H2BC5, NEDD4L, CEP78, XDH, LRRC37A15P, ANPEP, ZNF134, EXT1, HSPE1P22, RPL23AP86, SNCB, TAFA5, PENK,
COX6CP10, PDLIM4, KRTAP4-9, PAK1, CMTM7, DYRK3, OSTCP8, CDK4, ZC3H11A, FLRT3, SLC35E4, HIF1AP1, NECAP1P2, SAMD13, CDC20P1, ASS1P2, PLCG2, STON1-GTF2A1L, ZNF229, MTRNR2L2, ACADL, STIL, SLC25A1P5, USF1P1, EYA4,
MCL1, KRT18P52, GDI2P2, MRPL57P3, CCN1, TAS2R46, CADPS, PIGHP1, ACTBP7, SLC43A3, HOXD13, PHB1P13, MYCT1, GDPD2, FYTTD1P1, TTK, AHCTF1, PCDH17, WBP1LP2, LGR6, ZNF141, RPS12P27, DPH2, SHROOM2, FTH1P24,
RPL36AP33, ZNF544, DACT1, ENO1P2, MTRF1LP1, CACNA1E, PCDH20, ALK, TP53TG5, SETP17, PSG6, PGAM4P1, IL1RAPL1, PRPS1P2, AIMP1P1, MICALL1, COL22A1, HOMER3, FBXO32, EIF3EP1, SH3BP5L, GJA1, SEPTIN7P3, NLGN4X, LIN7C,
POGLUT2P1, THAP12P7, NDUFB8P2, CEP55, RPL7P49, STIMATE-MUSTN1, TTPA, ZP1, MGLL, H2AC12, SPRY2, RAB39B, KCNK12, ATP2B4, OR6A2, GTSF1L, FLG, FOXD3, SHISAL1, RPL3P6, FLACC1, LRIT3, ZNF697, H3C1, GMNC,
MTND4P20, RBBP5, HSD17B1P1, TBX18, SDC4, HLA-DPB1, RPL23AP1, C1QTNF2, ZNF20, UQCRBP2, SIPA1L3, NIP7, PEX5L, DYSF, NHS, NT5DC3, PIGK, KIRREL1, NDUFA3P1, LRRC37A, CHST1, MYH4, HNRNPMP1, AGGF1P2, MB21D2,
PPP1R18, TXNL4B, STK17A, ARL4C, SPOCK1, RPS16P5, IPO9, RPF1, TCN2, NRG1, VN2R19P, IL24, CNTNAP3P2, DNAI3, NUTF2, LMO7DN, CDCA4P4, NTNG1, MTCO3P15, NOP56P1, MIA, HOXD8, FTLP8, OR2L5, KIAA1549L,
EIF4A2P2, GNB4, CYLD, MAPKAP1, SERPINE4P, CDH2, ADAMTS1, PAGE5, YRDCP1, FRMD7, CERK, TLE1P1, CRISPLD1, CRHBP, ZNF439, BNIP3P38, KCNV2, ITGB8, HMGN2P35, KCNK9, SUB1P4, ITGB1, TAS2R50, HS6ST2, RPS15AP16,
ACTG1P13, ZNF285, IL6STP1, TFPI2, ETS1, MICAL2, JUN, RPL31P52, CSPG4P10, EPB41L3, SLC24A5, PPP1R17, NETO1, GAPDHP33, MYH16, RPS23P5, EGFEM1P, HSD17B7P1, GPR79P, KY, RPS2P46, PPP3R2, FABP6, NAP1L3, ARHGEF2,
NGF, H4C14, VEGFC, SOX10, TEX29, H2AZP4, NXPH2, KIAA0408, PRKG1, ATG12P2, BARHL1, DNAH5, IGLV1-51, FCF1P7, CTU1, HMGN1P15, ABL2, GPR21, EIF3KP1, ANGPTL7, PSMC4, ACER1, CHRNA10, CRYBG3, LRATD1,
UGGT1, SH3GL1P2, VMP1, HLA-DOA, PCBP2P1, ZNF90P1, ANKRD30B, NLRP3, GOLGA2P11, DCC, ASIC2, DCDC2C, ASTN1, HOXB2, TPM3P6, PCDHA5, TMOD2, H2BC21, VN1R80P, MT2A, HSPA8P19, ANKDD1B, KRT18P7, LYPD6, OR6F1,
FCF1P8, DOCK10, TMEM74, SFRP1, GRAMD4P7, RPL6P9, RPL39P6, PYGB, CDO1, NUDT11, MBNL1, TP53TG3F, TIMM17A, G0S2, BICD2, RXFP4, MT1A, SNRPGP18, PMEL, FEZF2, ENDOU, EVC, CYCSP2, ANKRD30BL, PPM1AP1,
ATP6V1G1P6, ZNF355P, TAS2R19, PTHLH, MBL1P, BNIP3P29, CHST6, MCAM, SLC26A4, ADRA1B, TRUB2, DOCK7, STPG2, RPL26P9, GTF2F2, ZNF792, DDIAS, OR10AE1P, PRR34, MICU3, VIM, POLK, IQCF1, TENM4, CHCHD3P2,
METRNL, TAS2R10, ZNF365, TBX3, XAGE1B, EMX2, RBM18, AGGF1P10, TAS2R8, CENPBD2P, ZBTB12BP, PEA15, CPO, DDX31, IL6, G3BP1, SLC4A3, RPS12P31, DMRTA1, SLC45A2, STC1, PRDX2P3, SLC31A2, ELOCP33, PLPP2,
MFAP3, ABHD17B, GCNT1P3, CAVIN3, IL7, CAPNS2, DNM1P38, SLFNL1, OPTC, TRHR, RPL13P4, STK32B, YRDCP2, ELL2, EPHA2, H2AC8, FREM2, PSMA2P3, IMPA1P1, TRIM51, REC114, ZNF530, GPR62, DUXAP9, FNDC9,
CSAG4, AFG2A, ANKRD28, USP32P3, RPL13AP20, ELOVL4, ITGA3, ARGFXP1, H2BC18, H3C4, COL12A1, DNLZ, NIFKP9, RANGAP1, RANP8, RBPMSLP, MTCO3P29, ATOX1, MYH8, RLBP1, SERTAD1, SLC35E1P1, TRAC, ACTL10, KIF14,
GABRA5, RBM15B, OTOGL, SMG1P7, MTCO1P28, JAM3, H3C10, GPR150, CCL28, PPM1L, CCDC134, PRR13P1, ADGRL3, CIP2A, SNX32, YAP1P1, SEBOX, HRNR, SPARC, BMS1P7, TTLL7, COP1P1, DAZAP2P1, HSBP1P1, IQGAP3,
RPS2P44, PNLIPRP3, ERVFRD-3, CSRP1, TENM3, PRPF4, SLC35G6, GDAP2, FNDC3CP, ADGRF5, BMP2, PCDHB10, TMX3, CORT, NFKBIZ, TACR1, GSPT2, RPS23P6, PLGLA, CMTM6, ATP6V0E1P3, TIAM1, KRT81, H2AC17, MTRNR2L13,
MTND4P19, BDNF, TNFRSF12A, TXNP6, FAM170A, UBA52P8, NOX1, BNIP3P4, PTP4A1P2, BCL2, AHNAK, PPIL1P1, MTND4LP7, ZNF180, RPS11P5, AIM2, IFFO2, ASS1P5, RBBP4P2, DDTP1, PRR9, RASA3, KLHL4, RPL23AP22, HDAC9,
MATN4, LRRFIP2, CCSER2, RAP1BP1, ANKRD44, CCND1, RPL35AP23, MON1A, GCNT1P1, OR5BH1P, SLC35F1, RPS20P4, CYP2J2, RAP1AP, TMEM244, WDR17, SLC16A7, LINC00598, PBRM1, RPEP4, CCRL2, KCNQ3, RPL36AP15, SLAMF7, MIGA1,
STK17B, KCNQ5, HMGN2P38, ZNF724, GSTM3P2, NOS2P2, DDX11L1, FOXD4L6, DYNLT3P2, PCDHAC1, GEM, POPDC3, CENPCP1, ME3, ASB9, GLUD2, THAP11, H2BC13, UQCRHP4, MECOM, AMPH, RAB38, CTSS, POLR2L, UBTD1,
TP53TG3, GHRL, RPS3P2, CDCA4P1, ENPP7P12, TREX1, ZNF257, KRT18P61, LPCAT2, BTBD18, EVI2A, SPESP1, VMA21, ZFP3, FBXO33, SHISA4, WSB2, GSDMD, WDR46, DUSP4, ACVR1C, MT1L, BTG1, GHSR, RTN1,
AGAP2, ST3GAL6, SMTN, ASB6, LDHAL6B, TMX2P1, RPLP1P13, BCL11A, GABRA2, ZNF570, MAP1LC3A, CGB7, UAP1, CCT2, DLX5, DACH2, VDAC1P12, TRAM2, SLC35F3, PTPRO, TNRC18P1, CSNK2A3, KRTAP2-3, THBS1, CEP170,
B3GALNT1, BNIP3P3, ANXA1, TWF1, ZNF814, EIF3FP1, FEM1A, FOXD1, ENPP7P2, RPS20P31, MRPL35P3, OR2L8, GRM5, PRB1, HMGN1P2, HLA-DRB6, LONP2, DUX4L9, TMEM158, SRFBP1, GALNT18, RFX8, CCDC140, APC, GTF2B,
OR2W3, BNIP3P17, MYEOV, ST8SIA2, UBE2C, RPL21P136, HNRNPA1P59, TMEM154, TMA16P2, CCDC62, DCAF4L1, SLC8A1, DUSP10, REP15, OR2X1P, HOXD3, FASTKD3, TAS2R13, ZNF569, NALF1, PDZRN3, AGTR1, ADAM21, ZBTB41, SMURF2,
KIFC3, TRIO, AP1B1P1, SH3GLB1, ZBED6, CYP51A1P3, KRT8P39, MRPS15P1, LEF1, SGCA, ADM, GAPDHP52, ATP4B, ABCA13, EIF4EBP2P2, OOSP1, RNF25, TRIM36, VIM2P, BLID, ANXA2, CUZD1, E2F7, SCOCP1, CATSPERQ,
ZNF256, RBM44, RPS2P41, S1PR1, EDA2R, PKN2, SAPCD2P3, DBIL5P2, LINGO2, CCNB1IP1P1, GALNT13, ISM1, ATP6V0E1P2, MPP4, PPFIA2, SLC25A14P1, SPATA2P1, KCNT2, TAC4, IGHEP2, HLA-DRB1, HTATSF1P2, IFFO1, RPS3AP2, GPAT3,
CLCN2, VSTM1, PSD3, PID1, KCNE5, NTNG2, NRG2, JTBP1, MPC1L, OR2T8, DRAP1, NAV3, RARRES2P2, MAMDC2, NAP1L6P, ISL1, ZNF667, LURAP1L, AK3P5, FAM89B, POLHP1, PTTG1P1, TUBB8P1, TRMT10C, METTL21AP1,
PGBP, ELMOD1, NRROS, DPF3, HSD3BP4, SLC46A2, TPRX1, CBX3P3, TMPRSS15, DPYS, MTND5P15, LRRC58, ANO4, TMSB15A, OR55B1P, ARHGAP23P1, OR52I1, RPL21P5, VPS26BP1, RBM17P2, GLRX5, JMJD1C, ZNF850, H2BC7, NAT2,
EPHA4, PLP1, LUZP6, APBB2, BMAL2, METTL21C, AJUBA, S100Z, MMP8, RPSAP13, PROP1, DPYSL3, NIN, PCDH19, GPR39, KIF5C, GPR151, UHMK1, GAPDHP55, RUVBL2, DKK1, STEAP1B, SLC9A9, SSR2, ASS1P10,
SLC6A15, CD163L1, OR11M1P, PLAAT1, SLFN12, PPIAP16, CUBN, TEX13D, FBN2, EIF5AP3, LSG1, HNRNPA3P9, KRT18P31, WDR38, ERCC6L2, ST6GALNAC3, OR3D1P, GABRB2, EXT2, PLA2G2D, NCAM1, SRMP2, RPL39P36, BPIFB9P, EEF1DP4,
TACC1, L1CAM, HDGFP1, ONECUT1, ZNF417, ZIK1, RRP9, CDKL2, MCCD1, H2BC11, VAT1L, KCNN4, CRYZ, ZNF716, PYY, PPP1R15B, TFAP2C, NHLH2, H2AC15, PAQR3, B3GLCT, KIF3C, KCNS2, ZIC1, QRICH2,
OMP, FPR1, EFNB2, TMEM183A, UCN2, SPANXN3, JAK1, HMGA2, MAGEA12, KLF3P1, BMS1P21, CSAG3, UTP20, BEND5, LIF, FRMPD4, TAS2R15P, TMEM115, CSMD3, EDDM3CP, FRMD5, DUXA, GBE1, COX6B1P3, MYBL1,
RANP3, FRZB, CHRDL1, CTNND2, CRNKL1, HTR5BP, STAB2, FGF1, MCUB, RUVBL1, DHFRP1, RAPSN, BACE2, HLA-DRB9, SNRPE, NMD3P1, SDHCP3, CD274, FLNB, CHCHD4P4, FOXR2, GFPT2, EIF4EBP1P1, ANK2, CYCSP6,
GUCY2F, NUCLEOLINP1, TMED6, PGBD1, ARSJ, PRR25, ANGPTL2, DPY19L2P1, GABRQ, KCNK13, CYCSP52, NLRC5, RGS20, ARID5A, GZMB, RPL12P1, GYS2, H2AC14, WNK3, FAM218A, LRRC66, GLIS3, SLC25A24P2, HSPA8, PPP6C,
PRSS51, PIN4P1, CCDC74BP1, PLK2, CCL3, RDH8, ENSAP3, ADAMTS12, ADAMTSL1, SELENOT, SRD5A1, RIPPLY2, LIME1, PRKCE, FMNL3, MT1JP, TUBB4B, CALB2, LUM, ZSCAN22, HLA-DMB, H1-5, CEP97, H2AZP1, PLPP4,
HOXD9, H3C14, RGMB, VHLL, MSANTD3, RPS20P15, ZNF772, SACK1A, LPAR3, MOCS3, ZNF788P, TRPM2, RPL10AP1, MSC, PCDHGC3, SERPINE3, CD6, MTND1P6, MAB21L1, USP1, NTF6A, MRPL40P1, PSMC1P1, KCNC2, INSYN2B,
NT5E, MTRNR2L11, KCNJ13, PLEKHB2, ZNF829, RPL35P2, ZSWIM6, IGKV1OR-2, EPHA5, TUBB, SLC2A3P4, CHMP1B2P, GPR173, CDC50CP, EFCAB9, HSPH1, H2AC4, GCNT7, RNF225, FRMD3, IFNA21, ZBTB38, ABCB9, PPP1R15A, TM4SF19,
CGAS, COLQ, CLSTN2, PCDHB12, C1orf94, ZNF416, MTCO2P15, ZNF625-ZNF20, KLF6, INIP, SPDYE22P, PLCXD2, B3GALT2, ASB17, SPSB4, CD74, BNC2, SAMM50P1, HLA-DMA, SEMA7A, GNRH2, PFN1P3, H3P38, RPL17P19, ZNF121,
H4C5, TRPC3, CACHD1, RPSAP52, TRIM64B, BEX1, BST1, MCRIP2P1, RNF175, KPNA7, TNFSF12-TNFSF13, RPL21P3, PCDHA2, NR2E3, DSEL, ADAM12, NIBAN2, VSIG8, MARK2P6, EEF1B2P7, SLC35G5, EPDR1, RCC2P7, MAGEA10, POU5F1P5,
FMN1, CLDN18, LHFPL6, CD44, OR7E122P, SLC23A3, RSU1P1, DUSP6, KLHL18, RPL30P13, MID1, ERBIN, EMB, PCBP4, PCDHB9, NENFP1, CLDN4, ZZZ3, DEPDC1, TSC22D2, NDUFB4P1, IL31RA, LAPTM5, CRIPTOP5, ZNF347,
IFI16, RHEBL1, MTRNR2L12, PGAM5P1, CACYBPP3, ZNF124, NEFL, AXL, B4GALT6, LEMD1, H2BC3, H4C9, SNTB2, PDZPH1P, AK4P5, SYTL2, IFITM9P, CYP2C18, GPR174, TPM1, RORB, ARHGEF4, WDR74, POLR1F, UBE2D3P2,
ZNF101P2, EFCAB8, DKK2, PSMA2P2, GJA1P1, WDCP, FRG1JP, KCNMA1, PCDHB7, ZNF849P, OR2T33, RAMACL, MYRFL, THBS2, KHDRBS3, MMP2, CCDC188, OR2AK2, GYPC, CTSLP1, PCYT1A, ZNF845, ADAMTS16, PLAT, RPL30P11,
PABPC5, RPL23AP67, CYCSP40, LRRC15, CNN3, ZRSR2P1, SH3RF2, MTMR8, PLAC8L1, SLC35A5, HMGN1P24, MYLK2, EXOSC6, WFDC12, NAALAD2, LRRTM2, ANO5, PXDN, PPFIBP1, PTPN22, PCDHA7, GABRR2, EIF5A2P1, CSF2, SHROOM4,
SMIM5, ADD2, FNDC7, DDX11L2, NAP1L5, CXCL1, MARCHF4, PSMD10P1, SLC20A1, NAP1L2, ZDBF2, ZFAND5, ATP5MC1P4, TYRP1, RPL31P60, AFF2, ALX1, CATSPERT, LAP3P1, FHOD3, SRPX, RARS1, H3C7, YIPF7, NPM1P9,
CCNT1, RPS7P3, ZFP57, TMEFF2, SERBP1P6, HSD3B1, YWHAH, CDKL4, NOSIP, NBPF4, TUBA1A, NDUFB4P10, SLC26A7, DDO, MYO1E, MRPS6P2, GCSAM, ZNF281, PWWP3B, DNAJB1, RPL7P18, TGM4, TMEM47, UBE2S, FAM217A,
NPFFR2, RAB32, PDCD1LG2, CATSPER1, ZNF883, PTAR1, RGS3, BCL2A1, RPL21P121, ZNF69, GALNT14, DYNLT4, GXYLT2, OR2L6P, FOSL2, RPL12P31, MRPS21P9, CLIP4, ADCY10P1, CIITA, CAPN14, SERPINE1, TYR, NF2, KRT34,
GNG12, ZNF577, MYH2, CIAO2B, SERPINB7, ICE1, HNRNPCP1, RPL31P47, ANKRD30BP2, HTR7, RPL21P10, MAPK8IP1, ACP4, NUDT10, KRTAP4-16, SPAG8, FABP5P15, AQP7P1, RPL7AP2, PDSS1P1, ZP2, ART1, CD151, FRMD4A, CERKL,
SH3GL2, RPL21P110, TMEM169, TMEM43, SNX6P1, RPEP3, FOLR3, VCAN, FSIP1, FAM91A3P, TYW3, CADM2, RAB9B, LMNA, PLAUR, GAS1, ZBTB43, FAM111A, SUSD5, FAM106DP, CTNNB1, DENND2A, TMPPE, ENO1P4, ZNF730,
RRAGB, SENP5, PAG1, NCBP1, ATP5MFP1, COL13A1, PRDX3P2, DZIP1, SLFN11, LYG2, DENND1B, DMBT1, RRP8, NKIRAS1, FABP7P2, OR2T32P, OR4F4, MBL3P, COL4A2, PLA2G7, HLA-DQA2, TUSC1, PRR13P2, RPSAP72, POU3F2,
UBL5P2, NDUFA8P1, ZBTB11, ANKRD26P1, RLIM, RFTN1, S100A11P2, DUSP23, GPR45, S100A6, LSAMP, TSSK5P, ZFP37, RAB34, POU2F2, MTAP, VAX1, SPANXN1, PHB1P4, CLCA3P, SLAMF9, HNRNPA3P11, RNF182, DND1, KCNG2,
HMGB1P7, AGGF1P1, MYL12BP1, TENT5D, GABRA3, KRT8P46, PLEKHG7, UBE2V2P2, DIRC3, HSD17B3, CDC42P4, PCDHGC5, SERPINE2, AMOTL2, RTL9, MOXD1, OR2L2, PPP1R8P1

Gene set: SKMEL1
